Organism: Homo sapiens
Source: Harmonizome dataset Pathway Commons Protein-Protein Interactions
Set type: interacting protein
Association: protein-protein associations from low-throughput or high-throughput protein-protein interaction data
Measurement: association by data aggregation

Genes (196):
CEP76, CRTC2, PPFIA3, SIPA1L1, VIPAS39, APC, KIF1B, YWHAQ, STXBP4, CEP295, SRGAP2, NELFB, CNTROB, PAK4, TANC2, USP8, LARP1, VCP, ELAVL1, LZTS2, RALGPS2, CDC42EP1, KLC4, LMO7, HGS,
MAP2K1, STK3, YWHAZ, TRIM27, TRIM32, MIA3, SH3RF1, MAP3K2, ENTR1, CBL, IRS2, PIK3C2A, TBC1D1, OFD1, SH3RF3, MAP2K2, CRTC3, MARK2, MARK3, R3HDM1, NF1, PKP4, RAF1, BAG5, CDK17,
CEP170, NOTCH2, CDC25C, ZCCHC8, KLC2, REEP4, RAPGEF6, YWHAE, GRK5, TNRC6B, PLEKHA5, BAD, SFN, DMTN, TRIM37, IRS4, TBC1D22A, CEP170B, PCM1, CTNNB1, GAPVD1, BLTP3B, VPS33B, AMPD2, NCKAP1,
HNF4A, DENND1A, MPHOSPH9, TCHP, CCDC6, EXO1, PATJ, TPD52L1, NELFA, KIAA1671, ANAPC5, PKP2, MAST2, GARRE1, PLEKHA7, PHLDB2, TBC1D22B, ARHGEF2, KIAA0930, PPFIA2, CCDC77, HDAC7, PI4KB, FOXO3, RTKN,
WNK1, SORBS1, TP53BP2, YWHAB, PPP2R5D, PTPRM, CCDC88C, BRAF, GIGYF2, SACK1B, TBC1D5, TTC28, RAB11FIP1, SAMD4B, AMOTL1, EDC3, ALMS1, USP54, UBC, AMER1, CDK16, SH3KBP1, PUM1, NINL, YWHAH,
EIF4E2, YWHAG, MARK1, SHROOM3, DENND4C, TBC1D4, CEP192, NADK, DENND4A, BAIAP2, NAV1, RICTOR, CDKN1A, SIPA1L3, BAG2, TSC2, SEC16A, ERC1, ABLIM1, CEP72, AMOTL2, CEP89, CAMKK1, PTPN13, SAMD4A,
PARP8, LUZP1, STAM, S100A4, CYFIP2, PFKFB2, ANAPC1, RAB11FIP2, CLASP1, TP53, NOTCH1, AGAP3, PPFIA1, CYLD, MTMR12, HDAC4, EPB41L3, R3HDM2, SORBS2, PTPN14, HDAC5, PALS1, SHKBP1, NUP160, CLASP2,
LIMA1, MPDZ, KIF1C, DOCK11, MTREX, RASAL2, CDK18, DDX6, GIGYF1, PPM1H, SH3PXD2A, CEP85, CEP250, LATS2, NCKIPSD, ONECUT1, GRIP1, KSR1, ARAF, PARD3, ZFP36L2

Gene list: PPFIBP1
PTPRF interacting protein, binding protein 1 (liprin beta 1). The protein encoded by this gene is a member of the LAR protein-tyrosine phosphatase-interacting protein (liprin) family. Liprins interact with members of LAR family of transmembrane protein tyrosine phosphatases, which are known to be important for axon guidance and mammary gland development. It has been proposed that liprins are multivalent proteins that form complex structures and act as scaffolds for the recruitment and anchoring of LAR family of tyrosine phosphatases. This protein was found to interact with S100A4, a calcium-binding protein related to tumor invasiveness and metastasis. In vitro experiment demonstrated that the interaction inhibited the phosphorylation of this protein by protein kinase C and protein kinase CK2. Alternatively spliced transcript variants encoding distinct isoforms have been reported. [provided by RefSeq, Jul 2008] (NCBI Entrez Gene Database, 8496)
Link: http://www.ncbi.nlm.nih.gov/gene/8496
